Granulocyte, Lung, HPV-driven malignancy
Mus musculus, CellMarker 2.0

Cell Ontology: CL:0000094
Papers: ATR inhibition potentiates the radiation induced inflammatory tumor microenvironment. Clinical cancer research : an official journal of the American Association for 2019 (PMID 30770349)
Tissue: Lung
Condition: HPV-driven malignancy

Marker genes (1):
- Ly6g (lymphocyte antigen 6 family member G): experiment (PMID 30770349)
